# GO0042987 amyloid precursor protein catabolic process

Organism: Mus musculus
Source: miEAA, miRWalk GO mature

microRNAs (9):
mmu-let-7b-5p, mmu-miR-33-5p, mmu-miR-362-5p, mmu-miR-149-5p, mmu-miR-758-3p, mmu-miR-19b-3p, mmu-miR-9-5p, mmu-miR-17-5p, mmu-miR-24-3p
